GO term: positive regulation of astrocyte differentiation
Species: Homo sapiens
Database: Gene Ontology annotations
Description: Any process that activates or increases the frequency, rate or extent of astrocyte differentiation.
Identifier: GO:0048711
Synonyms: up regulation of astrocyte differentiation; up-regulation of astrocyte differentiation; upregulation of astrocyte differentiation
Parent terms: is a positive regulation of glial cell differentiation; is a regulation of astrocyte differentiation
Regulates: positively regulates astrocyte differentiation
Child terms with annotated genes: positive regulation of astrocyte activation (2)
Aspect: biological process
Evidence codes: IDA direct assay; IEA electronic annotation; IMP mutant phenotype; ISS sequence or structural similarity

Genes annotated directly (8):
- BIN1 (bridging integrator 1): involved in, IMP PMID:10412034
- NOTCH1 (notch receptor 1): involved in, ISS; IEA
- MAG (myelin associated glycoprotein): involved in, IEA
- BMP2 (bone morphogenetic protein 2): involved in, ISS
- HES1 (hes family bHLH transcription factor 1): involved in, ISS; IEA
- ID2 (inhibitor of DNA binding 2): acts upstream of or within, ISS (occurs in olfactory bulb)
- CLCF1 (cardiotrophin like cytokine factor 1): involved in, ISS; IEA
- SERPINE2 (serpin family E member 2): involved in, IDA PMID:1691280

Further genes annotated to more specific terms (2):
- MIR142 (microRNA 142)
- TTBK1 (tau tubulin kinase 1)
